Organism: Homo sapiens
Source: Probes & Drugs

Targets (4):
- PTGER1 (prostaglandin E receptor 1): biochemical pActivity 4.62
- PTGER2 (prostaglandin E receptor 2): biochemical pActivity 6.17
- PTGER3 (prostaglandin E receptor 3): biochemical pActivity 7.6
- PTGER4 (prostaglandin E receptor 4): biochemical pActivity 6.0

Compound: PD081827
